Organism: Saccharomyces cerevisiae
Source: YeastEnrichr library GO Biological Process 2018
Set type: genes annotated to a Gene Ontology biological process

Genes (16):
TFB5, SGV1, SSL2, KIN28, TFB2, CCL1, CTK3, CDC28, TFB1, TFB4, BUR2, RAD3, SSN3, CTK1, SSL1, TFB3

Gene list: phosphorylation of RNA polymerase II C-terminal domain (GO:0070816)
